Organism: Rattus norvegicus
Source: Gene Ontology annotations
Aspect: molecular function
Evidence codes: IEA electronic annotation; ISO sequence orthology; ISS sequence or structural similarity

Genes annotated directly (2):
- Slc19a1 (solute carrier family 19 member 1): enables, IEA; ISO
- Slc46a1 (solute carrier family 46 member 1): enables, ISS; IEA; ISO

Shown not to apply (1):
- Pdpn (podoplanin): enables, ISS; ISO

GO term: folic acid transmembrane transporter activity
Enables the transfer of folic acid (pteroylglutamic acid) from one side of a membrane to the other. Folic acid is widely distributed as a member of the vitamin B complex and is essential for the synthesis of purine and pyrimidines.
Identifier: GO:0008517
Synonyms: folate transmembrane transporter activity; folate transporter activity; vitamin B9 transporter activity; vitamin M transporter activity
Parent terms: is a dicarboxylic acid transmembrane transporter activity; is a modified amino acid transmembrane transporter activity; is a vitamin transmembrane transporter activity
Child terms with annotated genes: folate:monoatomic anion antiporter activity (1); folic acid:proton symporter activity (1)
